Disease: Delta-sarcoglycan-related limb-girdle muscular dystrophy R6
Species: Homo sapiens
Database: Orphanet rare diseases and associated genes
Description: A subtype of autosomal recessive limb-girdle muscular dystrophy characterized by a variable age of onset of progressive weakness and wasting of the proximal skeletal muscles of the shoulder and pelvic girdles, frequently associated with progressive respiratory muscle impairment and cardiomyopathy. Calf hypertrophy, muscle cramps and elevated serum creatine kinase levels are also observed. Neuropsychomotor development is usually normal.
Identifier: ORPHA:219
Parent terms: is a Neuromuscular disease with dilated cardiomyopathy; is a Autosomal recessive limb-girdle muscular dystrophy; is a Qualitative or quantitative defects of delta-sarcoglycan

Associated genes (1):
- SGCD (sarcoglycan delta): disease-causing germline mutation(s), PMID:20301582
